Organism: Caenorhabditis elegans
Source: WormEnrichr library GO Molecular Function AutoRIF Predicted zscore
Set type: genes predicted for the term from their co-expression with genes already linked to it

Genes (200):
abl-1, afd-1, alg-1, alg-2, apa-2, atf-6, atg-2, baz-2, bet-2, bltp-2, C05E11.3, C06A6.2, C06B8.7, C34F6.9, C52B9.8, cam-1, cbp-1, cdc-25.2, cdh-4, ced-11, ceh-20, ceh-44, ceh-58, cfz-2, chd-3,
chd-7, cls-3, cnt-2, coh-1, crb-1, csk-1, daf-1, daf-19, daf-3, ddr-2, dep-1, din-1, dip-2, dlg-1, dpy-21, dpy-22, dpy-23, dpy-27, dpy-28, dsh-1, dys-1, ebax-1, edc-4, efn-4, egl-27,
elks-1, emb-5, epc-1, epg-7, F14B4.1, F26F12.3, F31A3.5, F33G12.6, F39C12.1, F46H5.4, F52G3.1, F53B3.5, gap-2, gei-4, gei-8, gex-2, git-1, gldi-4, grdn-1, grk-1, hbl-1, hmp-1, hmr-1, hpk-1, igcm-3,
inx-3, jac-1, jmjd-2, jmjd-3.1, K09F5.6, K10C3.4, K11G12.6, kal-1, kin-32, ksr-1, ldb-1, let-19, let-363, let-418, let-526, lgl-1, lin-17, lin-59, lin-66, lit-1, lrk-1, lron-11, lrp-2, lsy-12, M02E1.1,
mab-20, madd-2, magi-1, mbk-1, mbk-2, mec-8, mel-11, mig-10, mig-15, mig-38, miz-1, mtm-3, mtm-5, myrf-2, ncx-3, nhl-3, nhr-46, nlr-1, nrde-3, nsy-1, nurf-1, ogt-1, osg-1, pac-1, pbrm-1,
peli-1, pis-1, pkn-1, plx-1, plx-2, pqe-1, pqn-15, pqn-41, pqn-65, pqn-80, pqn-87, prp-8, ptp-3, R04E5.8, R09F10.3, rbr-2, rig-1, rig-4, rin-1, rpi-2, rpm-1, sam-10, sax-3, sax-7, scd-1,
sdc-1, sdc-3, sdn-1, sea-2, set-16, set-19, sftb-1, sma-9, smk-1, snx-27, sop-2, sor-1, spat-3, spc-1, src-1, ssl-1, sup-37, sur-2, swsn-4, swsn-7, syd-2, syg-2, T09B4.5, tam-1, tbc-11,
ten-1, toca-1, tol-1, trpp-9, trr-1, unc-26, unc-40, unc-44, unc-70, unc-73, unc-84, vab-1, vav-1, vps-50, W05H9.2, wdfy-3, wnk-1, xpo-1, Y39G10AR.11, Y64G10A.7, Y71A12B.18, Y79H2A.3, zag-1, zfp-1, zoo-1

Set: histone deacetylase activity (GO:0004407)
